Organism: Sus scrofa
Source: Gene Ontology annotations
Aspect: biological process
Evidence codes: IBA biological aspect of ancestor; IEA electronic annotation

Genes annotated directly (3):
- FATE1 (fetal and adult testis expressed 1): involved in, IBA; IEA
- LETM1 (leucine zipper and EF-hand containing transmembrane protein 1): involved in, IEA
- MICU2: involved in, IEA

GO term: negative regulation of mitochondrial calcium ion concentration
Any process that decreases the concentration of calcium ions in mitochondria.
Identifier: GO:0051562
Synonyms: mitochondrial calcium ion concentration reduction; reduction of calcium ion concentration in mitochondria; reduction of calcium ion concentration in mitochondrion; reduction of mitochondrial calcium ion concentration
Parent terms: is a mitochondrial calcium ion homeostasis
